# NCOR1 (nuclear receptor corepressor 1) (part 4 of 7)

Organism: Homo sapiens
Source: GTRD 20.06
Method: at least one ChIP-seq meta-cluster of the factor in the promoter, -1000 to +100 bp from the transcription start site

Bound genes, continued:
ENSG00000277611, ENSG00000277755, ENSG00000277782, ENSG00000277809, ENSG00000277830, ENSG00000277831, ENSG00000277859, ENSG00000277922, ENSG00000277966, ENSG00000277967, ENSG00000277986, ENSG00000278013, ENSG00000278020, ENSG00000278045, ENSG00000278050, ENSG00000278144, ENSG00000278200, ENSG00000278217, ENSG00000278275, ENSG00000278324, ENSG00000278330, ENSG00000278334, ENSG00000278388, ENSG00000278482, ENSG00000278513,
ENSG00000278621, ENSG00000278708, ENSG00000278754, ENSG00000278822, ENSG00000278842, ENSG00000278861, ENSG00000278922, ENSG00000278934, ENSG00000278942, ENSG00000278952, ENSG00000278953, ENSG00000278954, ENSG00000278962, ENSG00000278963, ENSG00000278964, ENSG00000278966, ENSG00000278973, ENSG00000278982, ENSG00000278986, ENSG00000279005, ENSG00000279009, ENSG00000279014, ENSG00000279022, ENSG00000279029, ENSG00000279035,
ENSG00000279040, ENSG00000279045, ENSG00000279048, ENSG00000279063, ENSG00000279066, ENSG00000279069, ENSG00000279086, ENSG00000279106, ENSG00000279114, ENSG00000279119, ENSG00000279126, ENSG00000279140, ENSG00000279152, ENSG00000279161, ENSG00000279164, ENSG00000279173, ENSG00000279176, ENSG00000279212, ENSG00000279227, ENSG00000279237, ENSG00000279253, ENSG00000279257, ENSG00000279259, ENSG00000279265, ENSG00000279268,
ENSG00000279283, ENSG00000279306, ENSG00000279320, ENSG00000279322, ENSG00000279329, ENSG00000279339, ENSG00000279340, ENSG00000279344, ENSG00000279368, ENSG00000279372, ENSG00000279396, ENSG00000279407, ENSG00000279422, ENSG00000279430, ENSG00000279431, ENSG00000279438, ENSG00000279446, ENSG00000279448, ENSG00000279483, ENSG00000279489, ENSG00000279491, ENSG00000279498, ENSG00000279500, ENSG00000279504, ENSG00000279565,
ENSG00000279572, ENSG00000279576, ENSG00000279584, ENSG00000279591, ENSG00000279598, ENSG00000279599, ENSG00000279601, ENSG00000279602, ENSG00000279613, ENSG00000279617, ENSG00000279628, ENSG00000279631, ENSG00000279641, ENSG00000279650, ENSG00000279653, ENSG00000279673, ENSG00000279691, ENSG00000279692, ENSG00000279696, ENSG00000279700, ENSG00000279708, ENSG00000279713, ENSG00000279742, ENSG00000279744, ENSG00000279746,
ENSG00000279752, ENSG00000279753, ENSG00000279767, ENSG00000279785, ENSG00000279796, ENSG00000279799, ENSG00000279803, ENSG00000279816, ENSG00000279840, ENSG00000279846, ENSG00000279852, ENSG00000279859, ENSG00000279861, ENSG00000279865, ENSG00000279879, ENSG00000279886, ENSG00000279901, ENSG00000279956, ENSG00000279962, ENSG00000279964, ENSG00000279965, ENSG00000279979, ENSG00000280016, ENSG00000280017, ENSG00000280020,
ENSG00000280028, ENSG00000280032, ENSG00000280035, ENSG00000280040, ENSG00000280086, ENSG00000280099, ENSG00000280113, ENSG00000280117, ENSG00000280129, ENSG00000280138, ENSG00000280139, ENSG00000280143, ENSG00000280149, ENSG00000280151, ENSG00000280152, ENSG00000280155, ENSG00000280160, ENSG00000280161, ENSG00000280167, ENSG00000280168, ENSG00000280177, ENSG00000280178, ENSG00000280186, ENSG00000280187, ENSG00000280193,
ENSG00000280194, ENSG00000280200, ENSG00000280202, ENSG00000280211, ENSG00000280215, ENSG00000280221, ENSG00000280233, ENSG00000280247, ENSG00000280265, ENSG00000280277, ENSG00000280299, ENSG00000280303, ENSG00000280308, ENSG00000280318, ENSG00000280326, ENSG00000280331, ENSG00000280338, ENSG00000280347, ENSG00000280351, ENSG00000280354, ENSG00000280357, ENSG00000280359, ENSG00000280367, ENSG00000280373, ENSG00000280394,
ENSG00000280398, ENSG00000280403, ENSG00000280414, ENSG00000280417, ENSG00000280420, ENSG00000280426, ENSG00000280429, ENSG00000280431, ENSG00000280439, ENSG00000280440, ENSG00000280444, ENSG00000280494, ENSG00000280530, ENSG00000280537, ENSG00000280554, ENSG00000280571, ENSG00000280603, ENSG00000280607, ENSG00000280671, ENSG00000280734, ENSG00000280755, ENSG00000280778, ENSG00000280852, ENSG00000280890, ENSG00000280893,
ENSG00000280916, ENSG00000280959, ENSG00000280987, ENSG00000280991, ENSG00000281008, ENSG00000281010, ENSG00000281039, ENSG00000281126, ENSG00000281162, ENSG00000281192, ENSG00000281311, ENSG00000281348, ENSG00000281472, ENSG00000281501, ENSG00000281613, ENSG00000281620, ENSG00000281676, ENSG00000281760, ENSG00000281808, ENSG00000281825, ENSG00000281938, ENSG00000282024, ENSG00000282278, ENSG00000282413, ENSG00000282682,
ENSG00000282718, ENSG00000282804, ENSG00000282827, ENSG00000282836, ENSG00000282840, ENSG00000282870, ENSG00000282885, ENSG00000282988, ENSG00000282995, ENSG00000282996, ENSG00000283010, ENSG00000283040, ENSG00000283117, ENSG00000283138, ENSG00000283142, ENSG00000283179, ENSG00000283201, ENSG00000283208, ENSG00000283224, ENSG00000283234, ENSG00000283299, ENSG00000283321, ENSG00000283352, ENSG00000283393, ENSG00000283411,
ENSG00000283430, ENSG00000283479, ENSG00000283485, ENSG00000283515, ENSG00000283549, ENSG00000283563, ENSG00000283580, ENSG00000283584, ENSG00000283620, ENSG00000283623, ENSG00000283635, ENTPD1-AS1, ENTPD3-AS1, ENTPD4, ENTPD5, ENTPD6, ENTPD7, ENTPD8, ENTREP2, ENTREP3, ENY2, EOGT, EOLA1, EOLA1-DT, EOLA2,
EOLA2-DT, EP300, EP300-AS1, EP400, EP400P1, EPAS1, EPB41, EPB41L2, EPB41L3, EPB41L4A, EPB41L4A-DT, EPB41L4B, EPB41L5, EPB42, EPC1, EPC1-AS1, EPC2, EPCAM, EPCIP-AS1, EPDR1, EPG5, EPHA1, EPHA10, EPHA2, EPHA3,
EPHA5, EPHA5-AS1, EPHA6, EPHA7, EPHB1, EPHB2, EPHB3, EPHB4, EPHB6, EPHX1, EPIC1, EPM2A, EPM2A-DT, EPM2AIP1, EPN1, EPN2, EPN2-AS1, EPN3, EPO, EPOR, EPRS1, EPS15, EPS15-AS1, EPS15L1, EPS8,
EPS8L1, EPS8L2, EPS8L3, EPSTI1, ERAL1, ERAP1, ERAP2, ERBB2, ERBB3, ERBIN, ERC1, ERCC1, ERCC2, ERCC3, ERCC5, ERCC6, ERCC6L, ERCC6L2, ERCC6L2-AS1, ERCC8, EREG, ERF, ERFE, ERG, ERG28,
ERGIC1, ERGIC3, ERH, ERI1, ERI2, ERI3, ERICH1, ERICH6, ERICH6-AS1, ERLEC1, ERLIN1, ERLIN2, ERLN, ERMAP, ERMARD, ERMP1, ERN1, ERN2, ERO1A, ERO1B, ERP27, ERP29, ERP44, ERRFI1, ERV3-1,
ERVE-5, ERVFRD-1, ERVH48-1, ERVK3-1, ESAM, ESCO1, ESCO2, ESD, ESF1, ESPL1, ESPN, ESPNL, ESR1, ESR2, ESRP1, ESRP2, ESRRA, ESRRG, ESS2, ESYT1, ESYT2, ESYT3, ETAA1, ETF1, ETFA,
ETFB, ETFBKMT, ETFDH, ETFRF1, ETHE1, ETNK1, ETNK1-DT, ETNK2, ETS1, ETS2, ETV1, ETV2, ETV3, ETV4, ETV5, ETV6, EVA1A, EVA1A-AS, EVA1B, EVA1C, EVC, EVI2A, EVI2B, EVI5, EVI5L,
EVL, EVPL, EVPLL, EVX1-AS, EWSAT1, EWSR1, EXD1, EXD2, EXD3, EXO1, EXO5, EXOC1, EXOC1L, EXOC2, EXOC3, EXOC3L1, EXOC3L2, EXOC3L4, EXOC4, EXOC5, EXOC6, EXOC6B, EXOC7, EXOC8, EXOG,
EXOSC1, EXOSC10, EXOSC2, EXOSC3, EXOSC4, EXOSC5, EXOSC6, EXOSC7, EXOSC8, EXOSC8P1, EXOSC9, EXPH5, EXT1, EXT2, EXTL1, EXTL2, EXTL3, EXTL3-AS1, EYA1, EYA3, EYA4, EZH1, EZH2, EZR, EZR-AS1,
F10-AS1, F11, F11-AS1, F11R, F12, F2, F2RL1, F2RL3, F3, F7, F8, FA2H, FAABTP, FAAH, FAAP100, FAAP20, FAAP24, FABP1, FABP2, FABP3, FABP5P3, FABP5P5, FADD, FADS1, FADS2,
FADS3, FAF1, FAF2, FAH, FAHD1, FAHD2A, FAIM, FAIM2, FALEC, FAM107B, FAM110A, FAM110B, FAM110C, FAM110D, FAM111A, FAM111A-DT, FAM114A2, FAM117A, FAM117B, FAM120A, FAM120AOS, FAM120B, FAM120C, FAM124A, FAM124B,
FAM131A, FAM131B, FAM131B-AS2, FAM133A, FAM133B, FAM133GP, FAM135A, FAM138E, FAM13A, FAM13B, FAM13C, FAM149B1, FAM151B, FAM151B-DT, FAM156A, FAM161A, FAM161B, FAM162A, FAM162B, FAM167B, FAM168A, FAM168B, FAM169A, FAM169BP, FAM174A,
FAM174A-DT, FAM174B, FAM174C, FAM178B, FAM181B, FAM184A, FAM185A, FAM187A, FAM187B2P, FAM193A, FAM193B, FAM199X, FAM204A, FAM204CP, FAM20A, FAM20B, FAM215A, FAM216A, FAM217B, FAM219A, FAM219B, FAM21EP, FAM220A, FAM221A, FAM222A,
FAM222A-AS1, FAM222B, FAM227A, FAM227B, FAM228A, FAM228B, FAM229B, FAM234A, FAM234B, FAM239A, FAM241A, FAM241B, FAM24B, FAM32A, FAM3C, FAM3D, FAM41C, FAM43A, FAM43B, FAM47E, FAM53A, FAM53B, FAM66B, FAM76A, FAM78A,
FAM81A, FAM86B3P, FAM86C1P, FAM86C2P, FAM86DP, FAM86EP, FAM86FP, FAM86GP, FAM86HP, FAM86KP, FAM89A, FAM89B, FAM8A1, FAM91A1, FAN1, FANCA, FANCB, FANCD2, FANCE, FANCG, FANCI, FANCL, FANCM, FAR1, FAR2,
FAR2-AS1, FARP2, FARS2, FARS2-AS2, FARSA, FAS, FASN, FASTK, FASTKD1, FASTKD2, FASTKD3, FASTKD4, FASTKD5, FAT1, FAT2, FAU, FAUP4, FAXC, FAXDC2, FBF1, FBH1, FBL, FBLIM1, FBLN1, FBLN2,
FBN3, FBP1, FBRS, FBRSL1, FBXL12, FBXL13, FBXL14, FBXL15, FBXL16, FBXL17, FBXL18, FBXL19, FBXL19-AS1, FBXL2, FBXL20, FBXL3, FBXL4, FBXL5, FBXL6, FBXL8, FBXL9P, FBXO11, FBXO15, FBXO16, FBXO2,
FBXO21, FBXO22, FBXO24, FBXO25, FBXO27, FBXO28, FBXO3, FBXO30, FBXO31, FBXO32, FBXO33, FBXO34, FBXO34-AS1, FBXO36, FBXO38, FBXO4, FBXO41, FBXO42, FBXO43, FBXO45, FBXO46, FBXO48, FBXO5, FBXO7, FBXO8,
FBXO9, FBXW11, FBXW2, FBXW4, FBXW4P1, FBXW5, FBXW7, FBXW8, FBXW9, FCER1A, FCER1G, FCER2, FCF1, FCGR1BP, FCGR2A, FCGRT, FCHO1, FCHO2, FCHSD1, FCHSD2, FCMR, FCRLA, FCRLB, FCSK, FDFT1,
FDPS, FDPSP8, FDX1, FDX2, FDXACB1, FDXR, FECH, FEM1A, FEM1B, FEN1, FENDRR, FER, FER1L4, FER1L6-AS1, FERMT1, FERMT2, FERMT3, FERRY3, FES, FETUB, FEZ2, FEZF1-AS1, FFAR2, FFAR3, FFAR4,
FGA, FGD2, FGD4, FGD5, FGD5-AS1, FGD6, FGF11, FGF12, FGF12-AS2, FGF14-AS2, FGF14-IT1, FGF18, FGF20, FGF23, FGF5, FGF8, FGF9, FGFBP3-AS1, FGFR1, FGFR1OP2, FGFR2, FGFR3, FGFR3P4, FGFR4, FGFRL1,
FGGY, FGR, FH, FHAD1, FHDC1, FHIP1A, FHIP1A-DT, FHIP1B, FHIP2A, FHIT, FHL1, FHL1P1, FHL2, FHL3, FHL5, FHOD1, FHOD3, FIBP, FICD, FIG4, FIGN, FIGNL1, FILIP1L, FIP1L1, FIRRE,
FIRRM, FIS1, FITM2, FIZ1, FJX1, FKBP11, FKBP14, FKBP15, FKBP1A, FKBP2, FKBP3, FKBP4, FKBP5, FKBP7, FKBP8, FKBP9, FKBPL, FKTN, FKTN-AS1, FLACC1, FLAD1, FLCN, FLI1, FLII, FLJ13224,
FLJ30679, FLJ33534, FLJ38576, FLJ40288, FLJ46284, FLNA, FLNB, FLNC, FLNC-AS1, FLOT1, FLOT2, FLT3, FLT3LG, FLT4, FLVCR1, FLVCR1-DT, FLVCR2, FLYWCH1, FLYWCH2, FMC1, FMC1-LUC7L2, FMN1, FMNL1, FMNL2, FMNL3,
FMO4, FMO5, FMO9P, FMR1, FMR1-AS1, FN1, FN3K, FN3KRP, FNBP1, FNBP1L, FNBP4, FNDC1-AS1, FNDC1-IT1, FNDC11, FNDC3A, FNDC3B, FNDC9, FNIP1, FNIP2, FNTA, FNTB, FO704657.1, FOCAD, FOCAD-AS1, FOLR1,
FOLR2, FOLR3, FOS, FOSB, FOSL1, FOSL2, FOSL2-AS1, FOXA1, FOXA2, FOXA3, FOXB2, FOXC2, FOXD1, FOXI3, FOXJ1, FOXJ2, FOXJ3, FOXK2, FOXL1, FOXM1, FOXN2, FOXN3, FOXN3-AS1, FOXN4, FOXO3,
FOXO4, FOXP1, FOXP2, FOXP4, FOXP4-AS1, FOXQ1, FOXRED1, FOXRED2, FOXS1, FPGS, FPGT, FPGT-TNNI3K, FPR1, FRA10AC1, FRAS1, FRAT1, FRAT2, FREM1, FRG1, FRG1-DT, FRG1BP, FRG1CP, FRG1HP, FRMD3, FRMD3-AS1,
FRMD4B, FRMD5, FRMD6, FRMD6-AS1, FRMD8, FRRS1, FRS2, FRS3, FRY, FRYL, FSAF1, FSBP, FSCN1, FSCN3, FSD1, FSD1L, FSD2, FSIP1, FST, FSTL1, FSTL3, FSTL4, FTCD, FTCDNL1, FTH1,
FTH1P2, FTL, FTO, FTSJ3, FTX, FUBP1, FUBP3, FUCA1, FUCA2, FUNDC1, FUNDC2, FUOM, FURIN, FUS, FUT3, FUT4, FUT5, FUT6, FUT8, FUZ, FXN, FXNP2, FXR1, FXR2, FXYD1,
FXYD2, FXYD3, FXYD4, FXYD5, FXYD7, FYB1, FYCO1, FYN, FYRD1, FYTTD1, FZD1, FZD2, FZD3, FZD4, FZD4-DT, FZD5, FZD7, FZD8, FZD9, FZR1, G2E3, G2E3-AS1, G3BP1, G3BP2, G6PC1,
G6PC3, G6PD, GAA, GAB1, GAB2, GAB3, GABARAP, GABARAPL1, GABARAPL2, GABBR1, GABBR2, GABPA, GABPB1, GABPB2, GABRE, GAD1, GADD45A, GADD45B, GADD45G, GADD45GIP1, GADL1, GAK, GAL, GAL3ST1, GAL3ST2,
GAL3ST3, GAL3ST4, GALC, GALE, GALK1, GALK2, GALM, GALNS, GALNT10, GALNT11, GALNT12, GALNT13, GALNT14, GALNT2, GALNT3, GALNT4, GALNT5, GALNT6, GALNT7, GALNT7-DT, GALNTL5, GALNTL6, GALR3, GALT, GAMT,
GAN, GANAB, GANC, GAPDH, GAPDHP26, GAPT, GAPVD1, GAR1, GAR1-DT, GAREM1, GARIN5A, GARNL3, GARRE1, GARS1, GART, GAS1, GAS1RR, GAS2, GAS2L1, GAS2L2, GAS2L3, GAS5, GAS6-DT, GAS7, GATA1,
GATA2, GATA3, GATA3-AS1, GATA6, GATA6-AS1, GATAD1, GATAD2A, GATAD2B, GATB, GATC, GATD1, GATD3, GATM, GAU1, GBA1, GBA1LP, GBE1, GBF1, GBGT1, GBP2, GBP5, GCA, GCAT, GCAWKR, GCC1,
GCC2, GCC2-AS1, GCDH, GCFC2, GCGR, GCH1, GCHFR, GCK, GCKR, GCLC, GCLC-AS1, GCLM, GCN1, GCNT1, GCNT2P1, GCNT3, GCSAM, GCSAML, GCSH, GDAP1, GDAP2, GDE1, GDF1, GDF11, GDF15,
GDF2, GDF5, GDF9, GDI2, GDNF, GDPD1, GDPD3, GDPD4, GDPD5, GDPGP1, GEM, GEMIN2, GEMIN4, GEMIN5, GEMIN6, GEMIN7, GEMIN8, GEN1, GET1, GET3, GET4, GFAP, GFER, GFI1, GFI1B,
GFM1, GFM2, GFOD1, GFOD2, GFPT1, GFRA3, GFUS, GFY, GGA1, GGA2, GGA3, GGACT, GGCT, GGCTP1, GGCX, GGH, GGN, GGNBP2, GGPS1, GGT1, GGT6, GGT7, GGTA1, GHDC, GHET1,
GHITM, GHR, GHRHR, GHRL, GHRLOS, GID4, GID8, GIGYF1, GIGYF2, GIHCG, GIMAP1, GIMAP1-GIMAP5, GIMAP8, GIN1, GINM1, GINS1, GINS3, GIPC1, GIPC2, GIPR, GIRGL, GIT1, GIT2, GJA3, GJA9,
GJB1, GJB3, GJC1, GJD4, GK, GK5, GKAP1, GLA, GLB1, GLB1L3, GLCCI1, GLCE, GLE1, GLG1, GLI1, GLI2, GLI3, GLI4, GLIPR1, GLIPR1L1, GLIPR1L2, GLIS3, GLMN, GLMP, GLO1,
GLOD4, GLOD5, GLRX, GLRX2, GLRX3, GLRX5, GLS, GLS2, GLT1D1, GLT8D1, GLT8D2, GLTC1, GLTP, GLUD1, GLUD1P2, GLUD1P3, GLUL, GLYATL1, GLYATL1-AS1, GLYATL2, GLYCTK, GLYR1, GM2A, GMCL1, GMDS,
GMDS-DT, GMEB1, GMEB2, GMFB, GMFG, GMIP, GMNC, GMNN, GMPPA, GMPR, GMPR2, GMPS, GMPSP1, GNA11, GNA13, GNA14, GNA15, GNA15-DT, GNAI1, GNAI2, GNAI3, GNAL, GNAO1, GNAQ, GNAS,
GNB1, GNB1-DT, GNB1L, GNB2, GNB3, GNB4, GNB5, GNE, GNG10, GNG12, GNG12-AS1, GNG13, GNG2, GNG4, GNG5, GNG7, GNGT1, GNL1, GNL2, GNL3, GNL3L, GNPAT, GNPDA1, GNPDA2, GNPNAT1,
GNPTAB, GNPTG, GNRHR2, GNS, GOLGA1, GOLGA2, GOLGA3, GOLGA4, GOLGA5, GOLGA6L7, GOLGA7B, GOLGA8A, GOLGA8B, GOLGB1, GOLIM4, GOLM1, GOLM2, GOLPH3, GOLPH3L, GOLT1A, GOLT1B, GON4L, GON7, GOPC, GORAB,
GORAB-AS1, GORASP1, GORASP2, GOSR1, GOSR2, GOT1, GOT1-DT, GOT1L1, GOT2, GOT2P1, GP1BB, GP6, GPA33, GPAA1, GPALPP1, GPAM, GPANK1, GPAT3, GPAT4, GPATCH1, GPATCH11, GPATCH2, GPATCH2L, GPATCH3, GPATCH4,
GPATCH8, GPBP1, GPBP1L1, GPC2, GPC5, GPCPD1, GPD1L, GPD2, GPER1, GPHN, GPHRA, GPHRB, GPI, GPKOW, GPLD1, GPN1, GPN2, GPN3, GPNMB, GPR101, GPR107, GPR108, GPR132, GPR137, GPR137B,
GPR137C, GPR141, GPR146, GPR149, GPR150, GPR153, GPR155, GPR157, GPR158, GPR15LG, GPR160, GPR161, GPR162, GPR17, GPR180, GPR19, GPR199P, GPR3, GPR35, GPR39, GPR4, GPR52, GPR55, GPR63, GPR75,
GPR75-ASB3, GPR78, GPR82, GPR84, GPRACR, GPRASP3, GPRC5A, GPRC5B, GPRC5C, GPRC5D-AS1, GPRIN1, GPRIN3, GPS2, GPSM2, GPSM3, GPT, GPT2, GPX1, GPX2, GPX3, GPX4, GPX5, GRAMD1A, GRAMD1B, GRAMD1C,
GRAMD2A, GRAMD2B, GRAMD4, GRAP2, GRB10, GRB2, GRB7, GREB1, GREB1L, GREB1L-DT, GREM1, GREM2, GRHL2, GRHL2-DT, GRHL3, GRHPR, GRIA1, GRIA4, GRID1-AS2, GRIFIN, GRIK1-AS3, GRIK4, GRIK5, GRIN1, GRIN2A,
GRIN2B, GRIN2C, GRIN2D, GRINA, GRIP1, GRIP2, GRIPAP1, GRK2, GRK3, GRK3-AS1, GRK4, GRK5, GRK5-AS1, GRK6, GRM1, GRM2, GRM3, GRM4, GRM7, GRM7-AS3, GRM8, GRN, GRPEL1, GRPEL2, GRSF1,
GRTP1, GRWD1, GRXCR2, GSAP, GSDMA, GSDMD, GSDME, GSE1, GSEC, GSK3A, GSK3B, GSK3B-DT, GSKIP, GSN, GSN-AS1, GSPT1, GSR, GSS, GSTA4, GSTCD, GSTK1, GSTM3, GSTM4, GSTO1, GSTO2,
GSTP1, GSTZ1, GSX1, GTF2A1, GTF2A1-AS1, GTF2A2, GTF2B, GTF2E1, GTF2E2, GTF2F1, GTF2F2, GTF2H1, GTF2H3, GTF2H4, GTF2H5, GTF2I, GTF2IP12, GTF2IP4, GTF2IRD1, GTF2IRD1P1, GTF2IRD2B, GTF2IRD2P1, GTF3A, GTF3C1, GTF3C2,
GTF3C2-AS2, GTF3C3, GTF3C4, GTF3C5, GTF3C6, GTF3C6P3, GTPBP1, GTPBP2, GTPBP3, GTPBP4, GTPBP6, GTPBP8, GTSE1, GTSE1-DT, GTSF1, GUCD1, GUCY1A1, GUCY2C, GUF1, GUK1, GULP1, GUSB, GUSBP1, GUSBP11, GUSBP5,
GVINP1, GVINP2, GVQW3, GXYLT1, GXYLT1P7, GYG1, GYG1P1, GYG2, GYPA, GYPB, GYPC, GYPE, GYS1, GZF1, H1-0, H1-10, H1-2, H1-3, H1-4, H1-5, H1-9P, H2AC10P, H2AC11, H2AC12, H2AC13,
H2AC14, H2AC15, H2AC16, H2AC17, H2AC20, H2AC21, H2AC25, H2AC2P, H2AC4, H2AC6, H2AC7, H2AC8, H2AX, H2AZ1, H2AZ2, H2AZ2-DT, H2BC10, H2BC11, H2BC12, H2BC13, H2BC14, H2BC15, H2BC16P, H2BC17, H2BC18,
H2BC20P, H2BC21, H2BC26, H2BC3, H2BC4, H2BC5, H2BC6, H2BC7, H2BC8, H2BC9, H2BP5, H3-3A, H3-3B, H3C1, H3C10, H3C12, H3C13, H3C4, H3C5P, H3C7, H3C9P, H3P11, H3P33, H4C1, H4C11,
H4C12, H4C13, H4C16, H4C2, H4C3, H4C4, H4C5, H4C6, H4C8, H4C9, H6PD, HAAO, HABP4, HACD1, HACD2, HACD3, HACE1, HACL1, HACL2, HADH, HADHA, HADHB, HAFML, HAGH, HAGHL,
HAGLR, HAL, HAMP, HAND2, HAND2-AS1, HAPLN1, HAPLN2, HAPLN4, HAPSTR1, HAR1B, HARBI1, HARS1, HARS2, HAS2, HAS3, HASPIN, HAT1, HAUS1, HAUS2, HAUS3, HAUS4, HAUS5, HAUS5-DT, HAUS6, HAUS7,
HAUS8, HAVCR1, HAVCR2, HAX1, HBB, HBD, HBE1, HBEGF, HBG1, HBG2, HBP1, HBS1L, HBZ, HCFC1, HCFC1R1, HCFC2, HCG15, HCG18, HCG20, HCG22, HCG25, HCG27, HCG4P8, HCK, HCLS1,
HCN3, HCP5, HCRT, HCST, HDAC1, HDAC10, HDAC11, HDAC11-AS1, HDAC2, HDAC3, HDAC4, HDAC4-AS1, HDAC5, HDAC6, HDAC7, HDAC8, HDAC9, HDC, HDDC2, HDDC3, HDGF, HDGFL2, HDGFL3, HDHD2, HDHD3,
HDHD5, HDHD5-AS1, HDIP1, HDLBP, HEATR1, HEATR3, HEATR5A, HEATR5A-DT, HEATR5B, HEATR6, HEBP1, HEBP2, HECA, HECTD1, HECTD2, HECTD3, HECW1, HECW2, HECW2-AS1, HEG1, HEIH, HELB, HELLS, HELQ, HELZ,
HELZ2, HEMGN, HEMK1, HEMK2, HENMT1, HEPACAM2, HEPH, HERC1, HERC2, HERC2P2, HERC2P9, HERC3, HERC4, HERC5, HERC6, HERPUD1, HERPUD2, HERPUD2-AS1, HES1, HES2, HES4, HES6, HEXA, HEXA-AS1, HEXB,
HEXD, HEXIM1, HEXIM2, HEXIM2-AS2, HEY1, HEY2, HEY2-AS1, HEYL, HFM1, HGD, HGH1, HGS, HHAT, HHEX, HHIP, HHLA2, HIBADH, HIBCH, HIC1, HID1, HIF1A, HIF1A-AS3, HIF1AN, HIGD1A, HIGD2A,
HIGD2B, HIKESHI, HIKESHIP2, HILPDA, HILPDA-AS1, HINFP, HINT1, HINT2, HINT3, HIP1, HIP1R, HIPK1, HIPK1-AS1, HIPK2, HIPK3, HIRA, HIRAP1, HIRIP3, HISLA, HIST1H3B, HIVEP1, HIVEP2, HIVEP3, HJURP, HJV,
HK1, HK3, HKDC1, HLA-B, HLA-DMA, HLA-DMB, HLA-DPB1, HLA-DQA1, HLA-DQB1-AS1, HLA-E, HLA-F, HLA-F-AS1, HLA-L, HLCS, HLF, HLTF, HLTF-AS1, HLX, HM13, HM13-AS1, HMBOX1, HMBS, HMCES, HMCN1, HMG20A,
HMG20B, HMGA1, HMGA2, HMGB1, HMGB2, HMGB3, HMGB3P22, HMGB3P4, HMGCL, HMGCR, HMGCS1, HMGN1, HMGN1P12, HMGN1P15, HMGN1P32, HMGN2, HMGN3, HMGN3-AS1, HMGN4, HMGN5, HMGXB3, HMGXB4, HMMR, HMOX1, HMOX2,
HMX3, HNF1A, HNF1A-AS1, HNF1B, HNF4A, HNF4G, HNMT, HNRNPA0, HNRNPA1, HNRNPA1P34, HNRNPA1P49, HNRNPA2B1, HNRNPA3, HNRNPAB, HNRNPC, HNRNPD, HNRNPDL, HNRNPF, HNRNPH1, HNRNPH2, HNRNPH3, HNRNPK, HNRNPL, HNRNPLL, HNRNPM,
HNRNPR, HNRNPU, HNRNPUL1, HNRNPUL2, HNRNPUL2-BSCL2, HOMER1, HOMER2, HOMER3, HOMEZ, HOOK1, HOOK2, HOOK3, HOXA-AS3, HOXA1, HOXA10, HOXA10-AS, HOXA10-HOXA9, HOXA11, HOXA11-AS, HOXA13, HOXA2, HOXA3, HOXA4, HOXA5, HOXA6,
HOXA7, HOXA9, HOXB-AS1, HOXB-AS3, HOXB2, HOXB3, HOXB4, HOXB6, HOXB9, HOXC10, HOXC13, HOXC4, HOXC5, HOXD1, HOXD10, HOXD11, HP, HP1BP3, HPCA, HPCAL1, HPCAL4, HPD, HPDL, HPF1, HPGD,
HPN, HPR, HPRT1, HPS3, HPS4, HPS5, HPS6, HPSE, HR, HRAS, HRC, HRCT1, HRG, HRH1, HRK, HROB, HS1BP3, HS2ST1, HS3ST1, HS3ST3B1, HS3ST5, HS6ST3, HSBP1, HSBP1L1, HSCB,
HSD11B1-AS1, HSD11B1L, HSD11B2, HSD17B1-AS1, HSD17B11, HSD17B12, HSD17B14, HSD17B2, HSD17B3-AS1, HSD17B4, HSD17B6, HSD17B8, HSD3B7, HSD3BP2, HSD52, HSDL1, HSDL2, HSF1, HSF2BP, HSF4, HSH2D, HSP90AA1, HSP90AB1, HSP90B1, HSPA12A,
HSPA13, HSPA14, HSPA1A, HSPA1B, HSPA1L, HSPA2, HSPA2-AS1, HSPA4L, HSPA5, HSPA5-DT, HSPA6, HSPA8, HSPA8P3, HSPA9, HSPB1, HSPB2, HSPB6, HSPB9, HSPBAP1, HSPBP1, HSPD1, HSPD1P12, HSPD1P14, HSPD1P7, HSPD1P8,
HSPE1, HSPE1-MOB4, HSPE1P27, HSPG2, HSPH1, HTATIP2, HTATSF1, HTD2, HTN1, HTR1E, HTR2A, HTR2C, HTR3A, HTR4, HTR5A, HTR6, HTR7P1, HTRA2, HTT, HUNK, HUS1, HUWE1, HYAL2, HYAL3, HYCC1,
HYCC2, HYDIN, HYI, HYI-AS1, HYKK, HYLS1, HYOU1, HYOU1-AS1, HYPK, IAH1, IARS1, IARS2, IBA57, IBA57-DT, IBTK, ICA1, ICA1L, ICAM1, ICAM2, ICAM3, ICAM4, ICAM4-AS1, ICAM5, ICE1, ICE2,
ICMT, ICMT-DT, ID1, ID2, ID2-AS1, ID3, IDE, IDH1, IDH1-AS1, IDH2, IDH3A, IDH3B, IDH3G, IDI1, IDI2-AS1, IDS, IDUA, IER2, IER3, IER3IP1, IER5, IER5L, IFFO1, IFI16, IFI27,
IFI27L1, IFI27L2, IFI30, IFI35, IFI44L, IFIH1, IFIT1, IFIT3, IFIT5, IFITM1, IFITM2, IFITM3, IFITM5, IFNA2, IFNAR1, IFNAR2, IFNAR2-IL10RB, IFNGR1, IFNGR2, IFNLR1, IFNWP19, IFRD1, IFRD2, IFT122, IFT140,
IFT172, IFT20, IFT22, IFT25, IFT27, IFT38, IFT46, IFT52, IFT54, IFT56, IFT57, IFT70A, IFT70B, IFT74, IFT74-AS1, IFT80, IFT88, IFTAP, IGBP1, IGDCC3, IGDCC4, IGF1, IGF1R, IGF2BP1, IGF2BP2,
IGF2BP2-AS1, IGF2BP3, IGF2R, IGFBP2, IGFBP3, IGFBP7, IGFBP7-AS1, IGFL2, IGFL2-AS1, IGFL4, IGFLR1, IGHMBP2, IGHV3-23, IGKV2-28, IGKV4-1, IGLC2, IGLV1-44, IGLV1-47, IGLV2-14, IGLV3-19, IGLV3-22, IGLV3-25, IGLV3-7, IGLV3-9, IGLV6-57,
IGLV7-43, IGLV7-46, IGLV9-49, IGLVV-66, IGSF1, IGSF11, IGSF23, IGSF3, IGSF5, IGSF8, IGSF9, IK, IKBIP, IKBKB, IKBKE, IKBKG, IKZF1, IKZF2, IKZF3, IKZF4, IKZF5, IL10, IL10RA, IL10RB, IL11,
IL12A, IL12A-AS1, IL12B, IL12RB1, IL13, IL13RA1, IL15, IL15RA, IL16, IL17D, IL17RA, IL17RB, IL17RC, IL17RD, IL17RE, IL17REL, IL18, IL18BP, IL18R1, IL18RAP, IL19, IL1B, IL1R1, IL1R2, IL1RAP,
IL1RN, IL20RA, IL21, IL21R, IL22RA1, IL23A, IL23R, IL24, IL2RA, IL2RG, IL32, IL33, IL33R, IL34, IL3RA, IL40, IL4I1, IL4R, IL5, IL5RA, IL6, IL6-AS1, IL6R, IL6ST, IL7,
IL7R, IL9R, ILF3, ILF3-DT, ILK, ILKAP, ILRUN, ILRUN-AS1, IMMP1L, IMMP2L, IMMT, IMP3, IMP3P2, IMP4, IMPA1, IMPA2, IMPACT, IMPDH1, IMPDH2, INAFM1, INAVA, INCA1, INCENP, INF2, ING1,
ING2, ING2-DT, ING3, ING4, ING5, INHA, INHBE, INIP, INKA1, INKA2, INKA2-AS1, INO80, INO80B, INO80B-WBP1, INO80C, INO80E, INPP1, INPP4A, INPP4B, INPP5A, INPP5B, INPP5D, INPP5E, INPP5F, INPP5J,
INPP5K, INPPL1, INSIG1, INSIG1-DT, INSIG2, INSL3, INSR, INSYN1, INSYN2A, INTS1, INTS10, INTS11, INTS12, INTS13, INTS14, INTS15, INTS2, INTS3, INTS4, INTS5, INTS6, INTS6-AS1, INTS6L, INTS6L-AS1, INTS7,
INTS9, INVS, IP6K1, IP6K2, IPCEF1, IPMK, IPO11, IPO4, IPO5, IPO7, IPO8, IPO8P1, IPO9, IPO9-AS1, IPPK, IQANK1, IQCB1, IQCC, IQCE, IQCF2, IQCH, IQCH-AS1, IQCK, IQCN, IQGAP1,
IQGAP2, IQGAP3, IQSEC1, IQSEC3, IQSEC3-AS3, IQUB, IRAG1-AS1, IRAG2, IRAK1BP1, IRAK2, IRAK3, IRAK4, IREB2, IRF1, IRF2, IRF2-DT, IRF2BP1, IRF2BP2, IRF2BPL, IRF3, IRF5, IRF7, IRF8, IRF9, IRGQ,
IRS2, IRX4, IRX5, ISCA1, ISCA2, ISCU, ISG15, ISG20, ISG20L2, ISL1, ISL1-DT, ISL2, ISLR2, ISOC1, ISOC2, IST1, ISX, ISY1, ISY1-RAB43, ISYNA1, ITCH, ITFG1, ITFG2, ITFG2-AS1, ITGA1,
ITGA2B, ITGA3, ITGA4, ITGA5, ITGA6, ITGA7, ITGA9-AS1, ITGAE, ITGAL, ITGAM, ITGAV, ITGB1, ITGB1-DT, ITGB1BP1, ITGB2, ITGB2-AS1, ITGB3BP, ITGB4, ITGB5, ITGB7, ITIH4, ITK, ITLN2, ITM2A, ITM2BP1,
ITM2C, ITPK1, ITPKA, ITPKB, ITPKB-IT1, ITPKC, ITPR1, ITPR1-DT, ITPR2, ITPR3, ITPRID2, ITPRIP, ITSN1, ITSN2, IVD, IVNS1ABP, IWS1, IYD, IZUMO1, IZUMO4, JADE1, JADE2, JADE3, JAG1, JAGN1,
JAK1, JAK2, JAK3, JAKMIP1, JAKMIP2, JAM3, JAML, JARID2, JARID2-AS1, JAZF1, JCHAIN, JDP2, JKAMP, JMJD1C, JMJD1C-AS1, JMJD4, JMJD6, JMJD7, JMJD7-PLA2G4B, JMJD8, JMY, JOSD1, JOSD2, JPT1, JPT2,
JPX, JRK, JRKL, JSRP1, JTB, JTB-DT, JUN, JUNB, JUND, JUP, KALRN, KANK1, KANK2, KANK3, KANSL1, KANSL1-AS1, KANSL1L, KANSL2, KANSL3, KANTR, KARS1, KASH5, KAT14, KAT2A, KAT2B,
KAT5, KAT6A, KAT6B, KAT7, KAT8, KATNA1, KATNB1, KATNBL1, KATNIP, KAZALD1, KAZALD1-DT, KAZN, KAZN-AS1, KBTBD11, KBTBD11-AS1, KBTBD11-OT1, KBTBD12, KBTBD2, KBTBD3, KBTBD4, KBTBD6, KBTBD6-DT, KBTBD7, KBTBD8, KCMF1,
KCNA2, KCNAB1, KCNAB2, KCNAB3, KCNB1, KCNC1, KCNC3, KCNC4, KCNC4-DT, KCND1, KCND2, KCNE3, KCNF1, KCNG1, KCNG3, KCNH1, KCNH2, KCNH4, KCNH5, KCNH8, KCNIP2, KCNIP2-AS1, KCNIP3, KCNJ10, KCNJ11,
KCNJ12, KCNJ15, KCNJ2, KCNJ2-AS1, KCNJ5-AS1, KCNK1, KCNK10, KCNK12, KCNK5, KCNK6, KCNK9, KCNMA1, KCNMB3, KCNMB4, KCNN2, KCNN3, KCNN4, KCNQ1OT1, KCNQ2, KCNQ4, KCNQ5, KCNRG, KCNS3, KCP, KCTD1,
KCTD10, KCTD11, KCTD13, KCTD14, KCTD15, KCTD16, KCTD17, KCTD18, KCTD19, KCTD2, KCTD20, KCTD21, KCTD21-AS1, KCTD3, KCTD4, KCTD5, KCTD6, KCTD7, KCTD8, KCTD9, KDELR1, KDELR2, KDELR3, KDF1, KDM1A,
KDM1B, KDM2A, KDM2B, KDM3A, KDM3B, KDM4A, KDM4B, KDM4C, KDM4D, KDM5A, KDM5B, KDM5C, KDM6A, KDM6B, KDM7A, KDM7A-DT, KDM8, KDSR, KDSR-DT, KEAP1, KEL, KGD4, KHDC1, KHDC1-AS1, KHDC4,
KHDRBS1, KHDRBS3, KHK, KHNYN, KHSRP, KIAA0040, KIAA0087, KIAA0232, KIAA0319, KIAA0319L, KIAA0408, KIAA0513, KIAA0586, KIAA0753, KIAA0825, KIAA0930, KIAA1143, KIAA1191, KIAA1217, KIAA1328, KIAA1549, KIAA1671, KIAA1958, KIAA2013, KICS2,
KIDINS220, KIF11, KIF12, KIF13A, KIF13B, KIF14, KIF15, KIF16B, KIF17, KIF18A, KIF18B, KIF1B, KIF1C, KIF20A, KIF20B, KIF21A, KIF21B, KIF22, KIF23, KIF23-AS1, KIF25, KIF26A, KIF26B, KIF27, KIF2A,
KIF2C, KIF3A, KIF3AP1, KIF3B, KIF4A, KIF5A, KIF5B, KIF6, KIF7, KIF9, KIFAP3, KIFBP, KIFC1, KIFC2, KIFC3, KIN, KIR3DL3, KIR3DP1, KIRREL1, KIRREL2, KIRREL3, KIT, KITLG, KIZ, KLB,
KLC1, KLC2, KLC4, KLF1, KLF10, KLF11, KLF13, KLF14, KLF15, KLF16, KLF2, KLF2-DT, KLF3, KLF4, KLF5, KLF6, KLF7, KLHDC1, KLHDC10, KLHDC2, KLHDC3, KLHDC4, KLHDC8A, KLHDC8B, KLHDC9,
KLHL11, KLHL12, KLHL13, KLHL14, KLHL17, KLHL18, KLHL2, KLHL20, KLHL21, KLHL22, KLHL24, KLHL25, KLHL26, KLHL27, KLHL28, KLHL3, KLHL32, KLHL35, KLHL36, KLHL42, KLHL5, KLHL6, KLHL7, KLHL8, KLHL9,
KLK1, KLK10, KLK4, KLK6, KLKB1, KLKP1, KLLN, KLRC2, KLRG1, KLRG2, KLRK1, KLRK1-AS1, KMO, KMT2A, KMT2B, KMT2C, KMT2D, KMT2E, KMT5A, KMT5AP3, KMT5B, KMT5C, KNCN, KNDC1, KNL1,
KNOP1, KNSTRN, KNTC1, KPNA1, KPNA2, KPNA3, KPNA4, KPNA5, KPNA6, KPNB1, KPNB1-DT, KPTN, KRABD1, KRABD2, KRABD3, KRABD4, KRAS, KRCC1, KRI1, KRIT1, KRR1, KRT10, KRT15, KRT18, KRT18P55,
KRT18P59, KRT18P61, KRT18P62, KRT19, KRT2, KRT36, KRT40, KRT7, KRT7-AS, KRT76, KRT77, KRT8, KRT80, KRT81, KRT8P12, KRT8P44, KRT8P5, KRTAP10-6, KRTAP12-1, KRTAP21-4P, KRTAP5-14P, KRTAP5-5, KRTAP5-7, KRTAP5-AS1, KRTAP9-6,
KRTCAP2, KRTCAP3, KRTDAP, KSR1, KSR2, KTI12, KTN1, KXD1, KYAT1, KYAT3, KYNU, L1CAM, L2HGDH, L3HYPDH, L3MBTL1, L3MBTL3, L3MBTL4, L3MBTL4-AS1, LACC1, LACTB, LACTB2, LACTB2-AS1, LACTBL1, LAD1, LAG3,
LAGE3, LAIR1, LAMA2, LAMA3, LAMA4, LAMA5, LAMB1, LAMB2, LAMB3, LAMB4, LAMC1, LAMC2, LAMP1, LAMP2, LAMP3, LAMTOR1, LAMTOR2, LAMTOR3, LAMTOR4, LAMTOR5, LAMTOR5-AS1, LANCL1, LANCL2, LAP3, LAPTM4A,
LAPTM4B, LAPTM5, LARGE1, LARGE2, LARP1, LARP1B, LARP1BP2, LARP4, LARP4B, LARP6, LARP7, LARS1, LARS2, LAS1L, LASP1, LAT, LAT2, LATS1, LATS2, LAX1, LBH, LBHD1, LBR, LBX2, LBX2-AS1,
LCA5, LCA5L, LCAT, LCDR, LCE1C, LCK, LCLAT1, LCMT1, LCMT1-AS1, LCN12, LCN15, LCN2, LCN8, LCOR, LCORL, LCP1, LCP2, LCT-AS1, LDAF1, LDAH, LDB1, LDC1P, LDHA, LDHB, LDHC,
LDLR, LDLRAD4, LDLRAP1, LEAP2, LEF1, LEF1-AS1, LEFTY2, LEKR1, LEMD1, LEMD2, LEMD3, LENG1, LENG8, LENG8-AS1, LENG9, LEO1, LEPR, LEPROT, LEPROTL1, LETM1, LETM1P1, LETM2, LETMD1, LETR1, LFNG,
LGALS1, LGALS12, LGALS13, LGALS2, LGALS3, LGALS3BP, LGALS4, LGALS8, LGALS8-AS1, LGALS9, LGI4, LGMN, LGR4, LGR4-AS1, LGR5, LGR6, LHB, LHCGR, LHFPL1, LHFPL2, LHFPL5, LHFPL6, LHPP, LHX2, LHX4,
LHX6, LIAS, LIAT1, LIF, LIF-AS2, LIFR, LIFR-AS1, LIG1, LIG3, LIG4, LILRA4, LILRB4, LIMA1, LIMCH1, LIMD1, LIMD2, LIME1, LIMK1, LIMK2, LIMS1, LIMS1-AS1, LIMS2, LIN28B, LIN28B-AS1, LIN37,
LIN52, LIN54, LIN7B, LIN7C, LIN9, LINC-PINT, LINC-ROR, LINC00028, LINC00051, LINC00112, LINC00114, LINC00173, LINC00240, LINC00261, LINC00310, LINC00339, LINC00343, LINC00348, LINC00351, LINC00355, LINC00365, LINC00397, LINC00410, LINC00426, LINC00460,
LINC00466, LINC00467, LINC00471, LINC00472, LINC00479, LINC00484, LINC00501, LINC00506, LINC00513, LINC00528, LINC00543, LINC00574, LINC00587, LINC00602, LINC00607, LINC00612, LINC00620, LINC00624, LINC00642, LINC00652, LINC00656, LINC00662, LINC00680, LINC00847, LINC00853
